Organism: Caenorhabditis elegans
Source: WormEnrichr library Coexpression Predicted GO Biological Process 2018
Set type: genes predicted for the term from their co-expression with genes already linked to it

Genes (200):
aagr-1, aagr-2, aat-4, abce-1, abcf-3, abhd-3.2, abt-4, AC3.5, acl-7, acly-1, acly-2, acox-1.4, acs-1, adt-2, agef-1, alh-8, aman-2, apy-1, asm-2, asp-2, asp-3, asp-4, asp-5, asp-6, B0303.11,
B0395.3, bas-1, bcat-1, C01B10.3, cand-1, cars-1, catp-3, catp-7, cept-1, cept-2, cgt-2, chc-1, cnnm-2, cnt-1, cogc-1, col-42, copa-1, copb-1, copb-2, copg-1, coq-8, cpl-1, cpr-4, cpr-6, cpt-2,
cra-1, csq-1, ctsa-1.1, ctsa-1.2, ctsa-2, cyp-33C9, cyp-34A8, cyp-35A2, daf-8, dhcr-24, ears-1, eat-17, eat-6, ech-5, eelo-2, egl-4, elo-3, elo-6, epg-3, epg-5, erm-1, F11F1.1, F35C8.5, F44E7.4, F56F10.1,
fat-2, fat-4, fat-6, fce-1, fln-1, fshr-1, gba-1, gba-4, gcp-2.1, gcy-28, gfi-1, glna-1, gly-5, gon-2, gpd-3, gsy-1, gta-1, gtl-1, haao-1, him-4, hpo-11, hsp-1, hsp-6, hxk-2, hyl-2,
inx-16, ipla-1, itr-1, K02F3.2, K07E3.4, K08D8.5, K12H4.7, kat-1, kcc-1, klf-1, kynu-1, ldp-1, lipl-5, ltah-1.2, marc-6, mars-1, mca-3, mdh-1, men-1, mrp-3, mrp-5, nhx-8, nrf-5, nspg-6, nsun-2,
nuo-5, nxf-1, oatr-1, pab-1, pad-1, pbo-4, pck-2, pcp-2, pcp-3, pezo-1, pgm-1, pgp-11, pgp-3, pifk-1A, pigk-1, pmt-1, pmt-2, pod-2, pph-5, ppk-3, psme-4, R06F6.8, R08F11.1, rabx-5, rack-1,
rde-12, rhr-1, rle-1, rme-1, rme-8, rps-4, rpsa-1, sec-16A.1, sec-23, sel-2, slc-17.6, sma-10, smf-3, smp-2, spl-1, spl-3, sptl-1, srdh-1, T04A8.7, T16G12.1, tars-1, tat-5, tbc-14, tbc-9, tbh-1,
tmem-135, tnt-2, tpi-1, tsg-101, tsn-1, ttm-2, txt-11, ubr-1, unc-116, uso-1, vglu-3, vha-6, vps-11, vps-54, wars-1, Y16B4A.2, Y32F6A.5, Y38F2AR.12, Y41D4A.4, Y47G6A.5, Y50D4B.4, Y54E2A.4, Y59C2A.2, Y7A5A.1, zipt-2.1

Set: cellular polysaccharide catabolic process (GO:0044247)
